Organism: Homo sapiens
Source: ChEA3 tissue library, heart
Content: genes co-expressed with the factor in samples of this tissue

Co-expressed genes (300):
ZNF808, LGALS8, NLK, RSBN1L, PARP8, CCDC66, AP4S1, LRCH3, GCC2, IPO11, MTAP, IRAK1BP1, RPAIN, GATAD1, ZCCHC8, GAREM1, DHX36, COX11, XPNPEP3, NOL11, EPB41L5, SCLY, SNCA, TMEM41B, PPM1B,
NGLY1, ZNF767P, FBXL20, ZNF200, ZNF264, RBM5, MYO5C, DEMA1, AHI1, TMEM52B, GPR65, LILRA2, PSMA6, CHMP1B, RP11-10O17.1, PALB2, ACOX1, ANK3, ETNK2, ZNF813, MKNK1, ZNF8, RP11-551L14.4, RP11-849H4.2, C10orf67,
RP11-480I12.9, IFT80, TNFAIP8, ZNF468, SFTPB, ANKRD42, IFT56, CARF, GPR63, SEH1L, STMND1, UNC80, PCNX4, ZNHIT3, COQ5, CDC20B, RUNDC3A, DTX4, ZSCAN2, SLC4A1, SPDYE3, POU2AF1, RP11-10G12.2, CDAN1, WDR73,
RPE, NARF, SLC1A6, PEX26, HENMT1, HCAR1, ACTR3C, ZNF626, TTL, PSMG4, SIRPB1, MTG2, NCOA1, ATPAF2, LA16C-431H6.6, MISO1, FHIP1A, SLC25A23, UNKL, RPS6KB2, BMERB1, ATAD3C, NDST4, OR51E2, GIMAP1,
AC004813.1, WBP2NL, DDX23, RP13-644M16.4, CEACAM22P, PSPN, PDZD9, VPS35L, FRS3, RP11-80H5.5, RP11-570L14.1, MARVELD3, FAM131A, ZNF157, PTH2R, STK32A, WTAPP1, RP11-339A11.1, ARHGAP42P5, PHOX2B, USP17L6P, CTB-23I7.3, ARL5C, NPM1P24, MSNP1,
ZNF679, RP11-546B8.3, MAGEA11, ATP6V0CP1, PSG11, RP11-618I10.4, OR10J8P, RP4-675G8.3, RP11-561N12.6, ALKBH2, PRAM1, FUT6, NPHS2, ZNF506, KAT14, SDSL, CERS5, CAMK1, LRRC69, TRIM33, TROAP, OGFR, ZBTB7B, ELMOD3, BRME1,
RNASET2, NKAP, ARHGAP28, SLC39A4, NANS, SHPRH, MOSPD2, AFG2A, ME2, PIK3CD, GNAI3, PSEN1, ZNF555, MLKL, AC069368.3, ELK4, NUP107, MX1, EFR3A, C19orf12, AK2, ARHGEF6, RASGRP3, RIMKLA, RBBP6,
RBM8A, ABCE1, THAP9, HLA-F, SNX11, ZNF121, MRTO4, TESC, TRIM73, ZNF615, SPRYD4, IFT22, VAPB, NFE2L2, SEMA6B, RALGAPA1, CUL5, DCAF11, RANBP9, TP53INP1, ZNF181, PDS5A, ADPGK, ZNF471, TEN1,
DMAC2L, MTND1P10, SRSF5, ZNF22, EHBP1L1, PEX1, LSM7, RB1CC1, MAPK1IP1L, ZNF44, ZNF790, DDX6, PM20D2, OSBPL10, TSLIG1, PNRC2, ZNF75D, KIAA1143, MORC3, ELOC, TVP23C, OSGEPL1, FIBP, STARD10, MLLT6,
IER5, FRMD5, ZNF684, UBE2Q1, ZNF529, AP5M1, AVL9, ZNF14, CDC5L, DNAJC27, INTU, CACNB2, DENND6A, ITGB2, DPY19L4, TLNRD1, RAB28, METTL15, PRMT2IP, CREB1, ZNF780B, CCNB1IP1, CSF3R, PPARA, CCDC12,
HP1BP3, NAB1, TNNI3K, IMPA1, CCT6A3P, ARHGAP22, PPP1R26P4, KAT6B, MTHFD2L, ZNF304, SETMAR, PHF20L1, DPPA4, FAM13A, RAB32, GK, ZNF33A, MIER3, EPM2AIP1, ASCC1, HUS1, SYNJ2BP, H2BC26, CTD-2554C21.2, BTBD3,
CHRM2, DIS3L, ZNF776, CRPPA, POLR2B, RAB11FIP2, PANK1, ZRANB2, JAZF1, ESRRG, SDHD, EDRF1, THUMPD3, ZBTB1, ARK2N, LONP2, PI4KB, CCNB3P1, GAS2, ABCB4, ZNF256, TTC21B, GUCY1A2, IMMP1L, DCTN6

Transcription factor: ZBED5 (zinc finger BED-type containing 5)
